# Malassez' epithelial rests

Organism: Homo sapiens
Source: DisGeNET, all sources
Class: Congenital Abnormality

Score below 0.1, mostly text-mined (6):
- HSPA4 (heat shock protein family A (Hsp70) member 4)
- HSPB1 (heat shock protein family B (small) member 1)
- HSPB2 (heat shock protein family B (small) member 2)
- HSPD1 (heat shock protein family D (Hsp60) member 1)
- HSPB3 (heat shock protein family B (small) member 3)
- HSPA14 (heat shock protein family A (Hsp70) member 14)

UMLS: C0332983
